Organism: Caenorhabditis elegans
Source: Alliance of Genome Resources disease annotations
Further genes annotated only to more specific terms: 1127
Evidence codes: IEA electronic annotation

Associated genes (1):
- egl-15 (Myoblast growth factor receptor egl-15;receptor protein-tyrosine kinase): implicated via orthology, IEA based on Fgfr3 (Mmu)

Disease: autosomal dominant disease
An autosomal genetic disease that is characterized by the presence of one disease-associated mutation of a gene which is sufficient to cause the disease.
Identifier: DOID:0050736
Parent terms: is a autosomal genetic disease
Child terms with annotated genes: idiopathic pulmonary fibrosis (41); lacrimoauriculodentodigital syndrome 1 (1); Hailey-Hailey disease (4); Andersen-Tawil syndrome (1); pachyonychia congenita (2); Loeys-Dietz syndrome (4); Costello syndrome (2); Carney complex (5); maturity-onset diabetes of the young (15); Charcot-Marie-Tooth disease type 3 (3); congenital adrenal insufficiency (1); Ullrich congenital muscular dystrophy (3); autosomal dominant nonsyndromic deafness (56); acrokeratosis verruciformis (1); advanced sleep phase syndrome (4); hereditary systemic amyloidosis 1 (2); Cowden syndrome 1 (1); Beare-Stevenson cutis gyrata syndrome (1); Birk-Barel syndrome (2); Birt-Hogg-Dube syndrome (1); branchiooculofacial syndrome (4); Brooke-Spiegler syndrome (1); polycystic liver disease (6); spastic ataxia 1 (2); paraganglioma (11); juvenile polyposis syndrome (7); multiple cutaneous and mucosal venous malformations (1); multiple synostoses syndrome (1); familial encephalopathy with neuroserpin inclusion bodies (4); Townes-Brocks syndrome (1); myofibrillar myopathy 13 with rimmed vacuoles (3); congenital disorder of glycosylation type IIw (2); developmental and epileptic encephalopathy 112 (1); developmental and epileptic encephalopathy 114 (1); autosomal dominant tubulointerstitial kidney disease (13); Timothy syndrome (1); amyotrophic lateral sclerosis type 1 (7); autosomal dominant intellectual developmental disorder (126); autosomal dominant sideroblastic anemia 4 (1); microcephaly with or without chorioretinopathy, lymphedema, or mental retardation (1); Kleefstra syndrome 1 (1); acrofacial dysostosis Cincinnati type (1); Stormorken syndrome (2); Parkinson's disease 1 (4); Parkinson's disease 8 (1); chromosome 15q11.2 deletion syndrome (1); chromosome 15q24 deletion syndrome (1); chromosome 17q12 deletion syndrome (4); NFIA-related disorder (1); epithelial basement membrane dystrophy (1); Thiel-Behnke corneal dystrophy (1); Holt-Oram syndrome (3); Miller-Dieker lissencephaly syndrome (2); myoclonic-atonic epilepsy (6); Mowat-Wilson syndrome (1); Perry syndrome (2); Pitt-Hopkins syndrome (3); ablepharon macrostomia syndrome (1); Noonan syndrome 1 (1); Noonan syndrome 3 (1)
